# autosomal recessive spinocerebellar ataxia 27

Organism: Drosophila melanogaster
Source: Alliance of Genome Resources disease annotations
Evidence codes: IEA electronic annotation

An autosomal recessive cerebellar ataxia characterized by adult onset of progressive gait difficulties and other cerebellar signs that has material basis in homozygous or compound heterozygous mutation in the GDAP2 gene on chromosome 1p12.

Associated genes (1):
- Gdap2 (Gdap2): implicated, CEA (P{KK108807}unspecified) PMID:30084953; CEA (P{GD15367}unspecified) PMID:30084953 | implicated via orthology, IEA based on GDAP2 (Hsa)

Identifier: DOID:0111616
Synonyms: SCAR27
Parent terms: is a autosomal recessive cerebellar ataxia
